HP_NON_MIDLINE_CLEFT_PALATE
Homo sapiens, MSigDB 2026.2.Hs, Human Phenotype Ontology

Non-midline cleft palate

Exact source: HP:0100338

Members (34):
AMOTL1, ARHGAP29, ARHGEF38, ASXL1, BMP4, CDH1, CDH11, CHUK, COBLL1, DHRS3, DLG1, DLX4, DMRT2, EXOC3L2, GDF11, GLI2, HYAL2, IRF6, KAT5, KCNK3, MAU2, MED12, MED16, MSX1, NECTIN1,
PDGFRA, PTCH1, RIC1, RPL26, SIX3, SLC26A2, SPOP, SUMO1, TP63
